Organism: Macaca mulatta
Source: Gene Ontology annotations
Aspect: biological process
Evidence codes: IBA biological aspect of ancestor; IEA electronic annotation

Genes annotated directly (5):
- CD99 (CD99 molecule): involved in, IBA
- LOC106995376 (CD99 antigen): involved in, IBA
- XG (Xg glycoprotein): involved in, IBA
- ADAM8 (ADAM metallopeptidase domain 8): involved in, IEA
- MDK (midkine): involved in, IEA

GO term: positive regulation of neutrophil extravasation
Any process that activates or increases the frequency, rate or extent of neutrophil extravasation.
Identifier: GO:2000391
Parent terms: is a positive regulation of cellular extravasation; is a positive regulation of neutrophil migration; is a regulation of neutrophil extravasation
Regulates: positively regulates neutrophil extravasation
